Pulmonary surfactant protein B deficiency of
Homo sapiens, Enrichr library Rare Diseases AutoRIF ARCHS4 Predictions

Set type: genes associated with a disease
Resource: https://amp.pharm.mssm.edu/geneshot/

Genes (200):
RPS6KA1, TNS3, MYO1C, DUOXA1, ABHD2, EHBP1L1, FCN3, MAPK13, ZC3H12A, RNF145, RRBP1, HLA-A, MGAT1, ROS1, SFTPD, SNX1, SRC, CXCL16, TOM1, N4BP1, SUPT6H, STAT3, ARHGEF2, KLF13, TRIM25,
TPCN1, UPF1, AQP3, TNS1, LAMP1, C1RL, CEBPB, RAB20, MOB3C, POR, STAT6, ESRRA, PRKCD, ELF4, RAB5C, STOM, ITM2B, CAST, ABCA3, PLXNB2, RXRA, TNFAIP2, RAPGEF1, ZDHHC5, MOGS,
TGFBR2, TGOLN2, PSAP, NPL, DNM2, TNIP1, GRINA, AQP1, NAGLU, KHNYN, DRAM1, SLCO2B1, FCGRT, TMT1A, PLXND1, FLVCR2, LASP1, PNPLA6, ARHGAP31, SFTPC, C1S, ANO6, ISY1-RAB43, TYMP, CTDSP1,
TJP2, TNFRSF14, ITPKC, CD68, IL13RA1, RNF19B, MAPKAPK2, ICAM1, HEXB, NPC2, SLC15A3, ADGRF5, SCPEP1, SIGLEC1, SDC4, SLC38A10, SFTPA1, SLC34A2, H6PD, NUCB1, PLEKHM2, GAA, SUSD6, LRP10, EPAS1,
MAN2B1, PFKFB3, SNX9, TLN1, SFTA2, ASAH1, C1QC, SPSB1, TMBIM1, CLDN18, OGFR, ZSWIM8, CYP2B7P, RAB35, IFNGR2, TFE3, PACSIN2, TBC1D2B, STK40, CREG1, CTSZ, GAK, TCIRG1, EML3, VASP,
C2, ACSL1, STEAP4, EPHX1, ALDH2, SOCS3, C4BPA, APLP2, A2M, LAMP3, PLA2G4F, FMO2, TEP1, SDF4, ADH1B, KIAA2013, C1orf116, TMEM63B, CTSH, NFKB2, TAOK2, APH1A, NINJ1, IGF2R, NAPSA,
APOL6, UNC93B1, SQOR, AGER, GRN, TAP1, NFE2L2, VIPR1, PICALM, LGALS9, WDR81, TICAM1, MVP, FBRS, TMEM127, ATP11A, CTSD, FURIN, RIPK1, SLC12A7, MYO9B, CAPNS1, TNFSF13, AGPAT2, TNFRSF1A,
SELENOP, CHMP4B, BCL3, PLEKHO2, ARAP1, SFTPA2, ETS2, SGMS2, WDTC1, SFTPB, CYP27A1, RELB, GSN, MINK1, KCNQ1, GNS, ARHGEF11, SBNO2, FOSL2, C1QA, CEBPD, CTDSP2, AGPAT3, PIM3, ANXA11
